# Increased Renin Activity MP:0005582

Organism: Mus musculus
Source: Enrichr library MGI Mammalian Phenotype Level 4 2024
Set type: genes associated with a phenotype
Resource: http://www.informatics.jax.org/

Genes (13):
- Agtr1a (angiotensin II receptor, type 1a)
- Vav2 (vav guanine nucleotide exchange factor 2)
- Drd3 (dopamine receptor D3)
- Ace (angiotensin I converting enzyme)
- Vav3 (vav guanine nucleotide exchange factor 3)
- Slc5a2 (solute carrier family 5 (sodium/glucose cotransporter), member 2)
- Nr3c2 (nuclear receptor subfamily 3, group C, member 2)
- Ptger1 (prostaglandin E receptor 1 (subtype EP1))
- Nr3c1 (nuclear receptor subfamily 3, group C, member 1)
- Vdr (vitamin D (1,25-dihydroxyvitamin D3) receptor)
- Nos2 (nitric oxide synthase 2, inducible)
- Cyp11b1 (cytochrome P450, family 11, subfamily b, polypeptide 1)
- Slc12a1 (solute carrier family 12, member 1)
